Organism: Homo sapiens
Source: Alliance of Genome Resources disease annotations
Evidence codes: IAGP association of genotype and phenotype; IEA electronic annotation

Associated genes (2):
- PDE4D (phosphodiesterase 4D): implicated, IAGP
- PRKAR1A (protein kinase cAMP-dependent type I regulatory subunit alpha): implicated, IAGP | implicated via orthology, IEA based on Prkar1a (Mmu)

Disease: acrodysostosis
A dysostosis that results in shortening of interphalangeal joints located in hand or located in foot along with mental deficiency.
Identifier: DOID:14669
Synonyms: acrodysplasia; Arkless-Graham syndrome; Maroteaux-Malamut syndrome; nasal hypoplasia-peripheral dysostosis-mental retardation syndrome; peripheral dysostosis; peripheral dysostosis-nasal hypoplasia-mental retardation (PNM) syndrome
Parent terms: is a intellectual disability; is a dysostosis; is a osteochondrodysplasia
